# asbestos-related lung carcinoma

Organism: Drosophila melanogaster
Source: Alliance of Genome Resources disease annotations
Evidence codes: IEA electronic annotation

Associated genes (2):
- Khc (Kinesin heavy chain): marker via orthology, IEA based on KIF5A (Hsa)
- Meltrin (meltrin): marker via orthology, IEA based on ADAM28 (Hsa)

Identifier: DOID:7596
Parent terms: is a lung carcinoma
